Organism: Mus musculus
Source: miEAA, miRPathDB GO Biological process mature

microRNAs (11):
- mmu-miR-135a-5p
- mmu-miR-135b-5p
- mmu-miR-23a-3p
- mmu-miR-23b-3p
- mmu-miR-449b
- mmu-miR-449c-5p
- mmu-miR-503-5p
- mmu-miR-511-5p
- mmu-miR-532-5p
- mmu-miR-582-5p
- mmu-miR-664-3p

microRNA set: mammary gland epithelium development
